Organism: Homo sapiens
Source: Gene Ontology annotations
Aspect: biological process
Evidence codes: IBA biological aspect of ancestor; IDA direct assay; IEA electronic annotation; IMP mutant phenotype

Genes annotated directly (3):
- ATP13A2 (ATPase cation transporting 13A2): involved in, IDA (occurs in cerebral cortex neuron) PMID:22186024; IBA; IEA
- CLN3 (CLN3 lysosomal/endosomal transmembrane protein, battenin): involved in, IEA
- DNAJC16 (DnaJ heat shock protein family (Hsp40) member C16): involved in, IMP PMID:32492081

Further genes annotated to more specific terms (1):
- ELAVL1 (ELAV like RNA binding protein 1)

GO term: regulation of autophagosome size
Any process that modulates the size of the autophagosome.
Identifier: GO:0016243
Synonyms: regulation of autophagic vacuole size
Parent terms: is a regulation of cellular component size; is a autophagosome organization
Child terms with annotated genes: positive regulation of autophagosome size (1)
